# positive regulation of neurotransmitter secretion

Organism: Mus musculus
Source: Gene Ontology annotations
Aspect: biological process
Evidence codes: IBA biological aspect of ancestor; IDA direct assay; IEA electronic annotation; IGI genetic interaction; IMP mutant phenotype; ISO sequence orthology; ISS sequence or structural similarity

Any process that activates or increases the frequency, rate or extent of the regulated release of a neurotransmitter.

Genes annotated directly (13):
- Baiap3 (BAI1-associated protein 3): involved in, ISS; IBA; IEA; ISO
- Bglap (bone gamma carboxyglutamate protein): involved in, IMP PMID:24074871
- Bglap2 (bone gamma-carboxyglutamate protein 2): involved in, IMP PMID:24074871
- Cacna1b (calcium channel, voltage-dependent, N type, alpha 1B subunit): involved in, ISO
- Dtnbp1 (dystrobrevin binding protein 1): involved in, IMP PMID:18504299
- Gper1 (G protein-coupled estrogen receptor 1): involved in, ISS
- Gpr158 (G protein-coupled receptor 158): involved in, IDA PMID:28851741
- Micu3 (mitochondrial calcium uptake family, member 3): acts upstream of positive effect, ISS; ISO
- Snca (synuclein, alpha): acts upstream of or within, IDA (positively regulates neurotransmitter secretion) PMID:15510220
- Sphk1 (sphingosine kinase 1): involved in, ISO
- Stx1a (syntaxin 1A (brain)): involved in, IGI with Stx1a, Stx1b (occurs in hippocampal neuron) PMID:24133272; ISO; IEA
- Stx1b (syntaxin 1B): involved in, IGI with Stx1a (occurs in hippocampal neuron) PMID:24133272
- Unc13a (unc-13 homolog A): acts upstream of or within, IMP (positively regulates neurotransmitter secretion) PMID:11792326

Further genes annotated to more specific terms (18):
Tacr2, Slc4a8, Snap25, Ppp3ca, Htr2c, Stxbp1, Slc18a3, Adora2a, Rab3gap1, Ptgs2, Ptger4, Bcl2l1, Syt1, Kmo, Cacna1d, Dnm1l, Ptger2, Nlgn1

Identifier: GO:0001956
Synonyms: up regulation of neurotransmitter secretion; up-regulation of neurotransmitter secretion; upregulation of neurotransmitter secretion
Parent terms: is a regulation of neurotransmitter secretion; is a positive regulation of synaptic transmission; is a positive regulation of neurotransmitter transport; is a positive regulation of secretion by cell
Regulates: positively regulates neurotransmitter secretion
Child terms with annotated genes: positive regulation of acetylcholine secretion, neurotransmission (4); positive regulation of glutamate secretion, neurotransmission (7); positive regulation of spontaneous neurotransmitter secretion (1); positive regulation of substance P secretion, neurotransmission (1); positive regulation of synaptic vesicle exocytosis (8)
